# Microphthalmia syndromic 8

Organism: Homo sapiens
Source: Enrichr library Rare Diseases AutoRIF ARCHS4 Predictions
Set type: genes associated with a disease
Resource: https://amp.pharm.mssm.edu/geneshot/

Genes (200):
ABCC9, ADAMTSL3, ADGRL2, ADGRL3, AFG2A, AGPAT4, AKAP6, ALDH7A1, ANKRD6, ARHGAP28, ASB3, ASPA, ATP1B4, BEX3, BMPR1A, BOC, C12orf76, CA14, CACHD1, CAP2, CAVIN4, CBX5, CCDC122, CCDC30, CCDC88A,
CDH15, CDH2, CECR2, CEP112, CFAP69, CHD7, CHRNB1, CLCN5, CLN5, CNTNAP2, COL9A1, CSRP2, DENND2A, DNAJB5, DOCK7, DPYSL5, DRAXIN, EFS, EML1, ENAH, EPHB2, EXOC5, FAM221A, FAM227A, FAT3,
FGD4, FGF13, FGFBP3, FIGN, FNBP1L, FZD3, GJC1, GLI3, GPATCH2L, GPR137C, HERC2P5, HERC2P8, HSPB2-C11orf52, HUNK, IFT81, IL17RD, ILDR2, IMPG2, INTU, JAM3, KALRN, KATNAL1, KCNT2, KIAA1328, KIF1B,
KLHL23, KLHL41, LGR4, LHFPL5, LINC02210, LRCH3, LRP6, LRRN1, MAP1B, MAP6, MBD5, MCF2L2, MEGF10, MEST, MEX3A, MID1, MMS22L, MPDZ, MYEF2, MYH3, MYL1, MYL11, MYL6B, MYOG, NES,
NEUROD4, NREP, ORC4, OTX2, PAAF1, PCARE, PCBP4, PCDHA4, PCM1, PDE6A, PDLIM3, PHIP, PLCH1, PLEKHA5, POU2F1, PPP2R3A, PRR32, PTBP2, PTPN13, PTPRD, PYGO1, RASSF8, RCN2, RCOR2, RFX3,
RGMA, RGS12, RILPL1, RLBP1, RNFT2, RO60, RORB, RP11-307A17.2, RPAP2, RXRG, RYR1, SALL2, SANBR, SBF2, SBSPON, SDK2, SEMA6A, SGCA, SKIDA1, SLIT2, SMAD2, SORCS1, SOX1, SRGAP3, SRL,
SRPK3, ST8SIA2, STK33, STOX2, STRIP2, SYNE2, TCTN1, TCTN2, TENM4, TET1, TEX9, TIA1, TIGD1, TMEM182, TMEM98, TMSB15A, TNNC2, TNNT3, TRIM72, TSPAN18, TUBB2B, UNC13C, USH2A, VANGL2, VEPH1,
WSB1, WTIP, XRCC2, ZBTB8A, ZBTB8B, ZDBF2, ZKSCAN3, ZNF124, ZNF423, ZNF431, ZNF445, ZNF462, ZNF519, ZNF521, ZNF532, ZNF618, ZNF677, ZNF704, ZNF713, ZNF714, ZNF738, ZNF793, ZNF8, ZNF814, ZNF891
